Disease: Oculopharyngeal Myopathy with Leukoencephalopathy 1
Species: Homo sapiens
Database: Rat Genome Database disease ontology annotations
Identifier: DOID:9001440
Synonyms: OPML1
Parent terms: is a myopathy; is a Leukoencephalopathies
Evidence codes: IAGP association of genotype and phenotype

Genes annotated directly (1):
- NUTM2B-AS1 (NUTM2B antisense RNA 1): IAGP from OMIM
